# negative regulation of phospholipase C activity (GO:1900275)

Organism: Homo sapiens
Source: miEAA, GO Annotations indirect mature

microRNAs (66):
hsa-miR-4779 hsa-miR-5001-5p hsa-miR-509-3-5p hsa-miR-455-3p hsa-miR-6825-5p hsa-miR-4492 hsa-miR-4799-3p hsa-miR-6802-5p hsa-miR-4781-5p hsa-miR-484 hsa-miR-7106-5p hsa-miR-509-5p hsa-miR-4718 hsa-miR-6870-5p hsa-miR-1233-5p hsa-miR-4723-5p hsa-miR-423-5p hsa-miR-4720-5p hsa-miR-8073 hsa-miR-663a hsa-miR-6827-5p hsa-miR-762 hsa-miR-3622b-5p hsa-miR-6787-5p hsa-miR-5588-5p
hsa-miR-1537-5p hsa-miR-7111-5p hsa-miR-6815-5p hsa-miR-203a-3p hsa-miR-6090 hsa-miR-4508 hsa-miR-30a-5p hsa-miR-6778-5p hsa-miR-765 hsa-miR-4511 hsa-miR-920 hsa-miR-4498 hsa-miR-342-3p hsa-miR-6865-5p hsa-miR-4300 hsa-miR-4418 hsa-miR-3173-3p hsa-miR-5698 hsa-miR-3184-5p hsa-miR-1908-5p hsa-miR-583 hsa-miR-29a-3p hsa-miR-218-5p hsa-miR-548b-3p hsa-miR-5008-5p
hsa-miR-186-5p hsa-miR-4695-5p hsa-miR-744-5p hsa-miR-185-3p hsa-miR-3621 hsa-miR-149-5p hsa-miR-6891-5p hsa-miR-221-5p hsa-let-7b-5p hsa-miR-17-3p hsa-miR-6726-5p hsa-miR-7854-3p hsa-miR-5591-5p hsa-miR-192-5p hsa-miR-4999-5p hsa-miR-125b-5p
